# uropod membrane

Organism: Dictyostelium discoideum
Source: Gene Ontology annotations
Aspect: cellular component
Evidence codes: IDA direct assay

The portion of the plasma membrane surrounding a uropod.

Genes annotated directly (1):
- acaA (adenylate cyclase): is active in, IDA PMID:26315268 | located in, IDA PMID:19047467

Identifier: GO:0031259
Synonyms: uropodium membrane
Parent terms: is a cell projection membrane; is a cell trailing edge membrane; part of uropod
